mast cell secretory granule organization
Macaca mulatta, Gene Ontology annotations

A process that is carried out at the cellular level which results in the assembly, arrangement of constituent parts, or disassembly of a secretory granule in a mast cell. A secretory granule is a small subcellular vesicle, surrounded by a membrane, that is formed from the Golgi apparatus and contains a highly concentrated protein destined for secretion.

Identifier: GO:0033364
Synonyms: mast cell secretory granule organisation
Parent terms: is a secretory granule organization
Child terms with annotated genes: protein localization to mast cell secretory granule (1)
Aspect: biological process
Evidence codes: IEA electronic annotation

Genes annotated directly (1):
- SRGN (serglycin): involved in, IEA
